Precursors CD8+ cell, Lung, Non-small Cell Lung Cancer
Homo sapiens, CellMarker 2.0

Papers: Contribution of resident and circulating precursors to tumor-infiltrating CD8 T cell populations in lung cancer +. Science immunology 2021 (PMID 33514641)
Tissue: Lung
Condition: Non-small Cell Lung Cancer

Marker genes (3):
- CXCR5 (C-X-C motif chemokine receptor 5): experiment (PMID 33514641)
- TCF7 (transcription factor 7): experiment (PMID 33514641)
- IL-7R: experiment (PMID 33514641)
